# Zfp513 (zinc finger protein 513)

Organism: Mus musculus
Source: RegNetwork

Targets (5):
Nkd2 Pou5f1 Mzf1 Zscan2 Zfp473
